# calcium ion binding

Organism: Candidozyma auris
Source: Gene Ontology annotations
Aspect: molecular function
Evidence codes: IEA electronic annotation

Binding to a calcium ion (Ca2+).

Genes annotated directly: enables, IEA (38):
- CJI97_004348
- CJI97_003179
- CJI97_005288
- CJI97_001738
- B9J08_004286
- CJI97_002985
- B9J08_003551
- CJI97_002504
- CJI97_004270
- B9J08_002452
- CJI97_004142
- CJI97_002194
- B9J08_002804
- CJI97_003945
- CJI97_005119
- CJI97_001171
- B9J08_004206
- CJI97_002933
- CJI97_000354
- B9J08_000695
- B9J08_002911
- CJI97_000098
- CJI97_004819
- B9J08_003228
- B9J08_003299
- B9J08_000354
- B9J08_005205
- CJI97_002393
- CJI97_002100
- CJI97_003505
- B9J08_001843
- CJI97_003303
- CJI97_003476
- CJI97_001996
- B9J08_004734
- CJI97_000696
- CJI97_003374
- B9J08_002555

Identifier: GO:0005509
Parent terms: is a metal ion binding
